Relations of Homo sapiens CWC22 in curated interaction databases, through Pathway Commons

CWC22 interacts with AQR (IntAct) [PMID 28502770]; ARGLU1 (IntAct) [PMID 30698747]; ARMC7 (IntAct) [PMID 33509932]; ATG16L1 (BioGRID) [PMID 30196744]; BCAS2 (IntAct) [PMID 28502770]; BIRC3 (BioGRID) [PMID 30948266]; BRD9 (BioGRID) [PMID 30554943]; BTC (BioGRID) [PMID 33961781]; BTNL9 (BioGRID) [PMID 33961781]; BTRC (BioGRID) [PMID 36199071]; BUD13 (IntAct) [PMID 33509932]; BUD31 (IntAct) [PMID 28502770]; C9orf78 (BioGRID) [PMID 35241646]; CAMKV (IntAct/BioGRID) [PMID 28514442, 32707033, 33961781]; CASC3 (IntAct) [PMID 28502770]; CD2BP2 (BioGRID) [PMID 28561026]; CDC40 (IntAct) [PMID 28502770]; CDC5L (IntAct/BioGRID) [PMID 28502770, 29395067, 33509932]; CFTR (IntAct) [PMID 35156780]; CHD4 (BioGRID) [PMID 32744500]; CHST5 (BioGRID) [PMID 33961781]; CPSF6 (BioGRID) [PMID 35271311]; CREB3L3 (BioGRID) [PMID 33961781]; CRIPT (IntAct) [PMID 33509932]; CRNKL1 (IntAct) [PMID 28502770, 33509932].
CWC22 interacts with CT45A5 (BioGRID) [PMID 33961781]; CTBP2 (IntAct/BioGRID) [PMID 26496610]; CTDSP2 (IntAct/BioGRID) [PMID 26186194, 28514442, 33961781]; CWC15 (IntAct) [PMID 28502770, 33509932]; CWC27 (IntAct) [PMID 33509932]; DDRGK1 (BioGRID) [PMID 32807901]; DDX23 (BioGRID) [PMID 34079125]; DDX41 (IntAct) [PMID 25920683]; DENND2D (IntAct/BioGRID) [PMID 26186194, 28514442, 33961781]; DHX16 (IntAct) [PMID 33509932]; DHX8 (IntAct) [PMID 28502770]; DOK4 (IntAct/BioGRID) [PMID 26186194, 28514442, 33961781]; EAPP (BioGRID) [PMID 28561026]; EDA (IntAct/BioGRID) [PMID 26186194, 28514442, 33961781]; EED (BioGRID) [PMID 24457600]; EFTUD2 (IntAct) [PMID 28502770, 33509932]; EIF4A3 (IntAct/DIP/BioGRID) [PMID 22365833, 22961380, 23084401, 23236153, 24218557, 26264872 and 3 more]; EPB41L1 (BioGRID) [PMID 33961781]; EPB41L2 (IntAct/BioGRID) [PMID 28514442, 33961781]; EPB41L3 (IntAct/BioGRID) [PMID 24366813, 33961781]; EPB41L4B (BioGRID) [PMID 33961781]; EPB41L5 (IntAct/BioGRID) [PMID 28514442, 33961781]; ERMAP (IntAct/BioGRID) [PMID 28514442, 33961781]; ESR2 (BioGRID) [PMID 29509190]; EXOSC8 (BIND/IntAct/BioGRID/HPRD) [PMID 15231747].
CWC22 interacts with FAM32A (IntAct/BioGRID) [PMID 22365833]; FAM9A (IntAct/BioGRID) [PMID 26186194, 28514442, 33961781]; FGF8 (IntAct/BioGRID) [PMID 28514442, 33961781]; FGFBP1 (BioGRID) [PMID 33961781]; FMR1NB (IntAct/BioGRID) [PMID 26186194, 28514442, 33961781]; FRG1 (IntAct/BioGRID) [PMID 22365833]; G3BP1 (BioGRID) [PMID 26777405]; GPKOW (IntAct) [PMID 33509932]; GPR183 (IntAct/BioGRID) [PMID 26186194, 28514442, 33961781]; GRK5 (BioGRID) [PMID 22952844]; HNRNPC (BioGRID) [PMID 33961781]; KIF14 (BioGRID) [PMID 31586073]; KLHL2 (IntAct/BioGRID) [PMID 32296183]; MAGOH (IntAct) [PMID 23084401]; MAGOHB (IntAct) [PMID 28502770]; MAP10 (BioGRID) [PMID 33961781]; MDK (IntAct/BioGRID) [PMID 28514442, 33961781]; MKI67 (IntAct/BioGRID) [PMID 26949251]; MOB3C (BioGRID) [PMID 37536630]; MYC (BioGRID) [PMID 36424410]; MYCN (BioGRID) [PMID 35013218]; NF2 (IntAct) [PMID 28514442]; NFKBIL1 (BioGRID) [PMID 33961781]; NKAPD1 (IntAct/BioGRID) [PMID 28514442, 33961781]; NR2C2 (BioGRID) [PMID 30463901].
CWC22 interacts with NTRK1 (BioGRID) [PMID 25921289]; NUP43 (BioGRID) [PMID 37689310]; NUPR1 (BioGRID) [PMID 32780723]; PDAP1 (BioGRID) [PMID 34133714]; PDCD4 (BioGRID) [PMID 29395067]; PDHA1 (IntAct/BioGRID) [PMID 29128334]; PES1 (IntAct/BioGRID) [PMID 28514442, 33961781]; PHF5A (IntAct) [PMID 33509932]; PIP4K2A (IntAct/BioGRID) [PMID 28514442, 33961781]; PLCD3 (BioGRID) [PMID 33961781]; PLEKHA4 (BioGRID) [PMID 31091453]; PLRG1 (IntAct) [PMID 28502770, 33509932]; PPIL1 (IntAct) [PMID 28502770]; PPIL2 (IntAct) [PMID 33509932]; PRC1 (BioGRID) [PMID 31586073]; PRKN (BioGRID) [PMID 35509820]; PRKRIP1 (IntAct) [PMID 28502770]; PRPF19 (IntAct/BioGRID) [PMID 22961380, 28502770, 33961781]; PRPF8 (IntAct) [PMID 28502770, 33509932]; PTGER3 (IntAct/BioGRID) [PMID 26186194, 28514442, 33961781]; PTPN21 (IntAct/BioGRID) [PMID 32296183]; RAD18 (BioGRID) [PMID 31076518]; RBM22 (IntAct) [PMID 28502770]; RBM39 (BioGRID) [PMID 28302793]; RBM48 (IntAct) [PMID 33509932].
CWC22 interacts with RBM8A (IntAct) [PMID 28502770]; RBMX2 (IntAct) [PMID 33509932]; RNF113A (IntAct) [PMID 33509932]; RNF169 (IntAct) [PMID 21252943]; RPL22 (BioGRID) [PMID 33961781]; S100A6 (BioGRID) [PMID 33961781]; SCNM1 (IntAct) [PMID 33509932]; SEC62 (BioGRID) [PMID 33961781]; SF3B1 (IntAct) [PMID 33509932]; SF3B2 (IntAct) [PMID 33509932]; SF3B3 (IntAct) [PMID 33509932]; SF3B4 (IntAct) [PMID 33509932]; SF3B5 (IntAct) [PMID 33509932]; SF3B6 (IntAct) [PMID 33509932]; SIGLECL1 (IntAct/BioGRID) [PMID 28514442, 33961781]; SLU7 (IntAct) [PMID 28502770]; SNIP1 (IntAct/BioGRID) [PMID 30404004, 33509932]; SNRNP200 (IntAct) [PMID 28502770, 33509932]; SNRNP40 (IntAct/BioGRID) [PMID 28502770, 33509932, 37689310]; SNRPA (BioGRID) [PMID 35271311]; SNRPA1 (IntAct) [PMID 28502770]; SNRPB (IntAct) [PMID 28502770, 33509932]; SNRPB2 (IntAct) [PMID 28502770]; SNRPD1 (IntAct) [PMID 28502770, 33509932]; SNRPD2 (IntAct) [PMID 28502770, 33509932].
CWC22 interacts with SNRPD3 (IntAct) [PMID 28502770, 33509932]; SNRPE (IntAct) [PMID 28502770, 33509932]; SNRPF (IntAct) [PMID 28502770, 33509932]; SNRPG (IntAct) [PMID 28502770, 33509932]; SNW1 (IntAct) [PMID 28502770, 33509932]; SNX27 (BioGRID) [PMID 34315543]; SRRM1 (IntAct) [PMID 33509932]; SRRM2 (IntAct) [PMID 28502770, 33509932]; SRSF7 (BioGRID) [PMID 33961781]; SULF2 (BioGRID) [PMID 33961781]; SYF2 (IntAct) [PMID 28502770]; SYT1 (IntAct/BioGRID) [PMID 28514442, 33961781]; SYT2 (BioGRID) [PMID 33961781]; TRIM67 (BioGRID) [PMID 36215168]; TSSC4 (BioGRID) [PMID 28561026]; USP7 (BioGRID) [PMID 25925205]; VTI1B (IntAct/BioGRID) [PMID 26186194, 28514442, 33961781]; XAB2 (IntAct) [PMID 28502770]; YWHAB (IntAct) [PMID 17353931]; YWHAG (IntAct/BioGRID) [PMID 28514442, 33961781]; YWHAH (IntAct/BioGRID) [PMID 28514442, 33961781]; ZC3H18 (BioGRID) [PMID 29298432]; ZNHIT2 (BioGRID) [PMID 28561026]; ZRANB1 (BioGRID) [PMID 35944360].
CWC22 is in a complex with ACIN1 (CORUM) [PMID 12226669]; ALYREF (CORUM) [PMID 11991638, 12226669]; AQR (CORUM) [PMID 11991638, 12226669]; BCAS2 (CORUM) [PMID 12226669]; BUD13 (CORUM) [PMID 12226669]; BUD31 (CORUM) [PMID 12226669]; CACTIN (CORUM) [PMID 11991638, 12226669]; CD2BP2 (CORUM) [PMID 12226669]; CDC40 (CORUM) [PMID 11991638, 12226669]; CDC5L (CORUM) [PMID 11991638, 12226669]; CDK12 (CORUM) [PMID 12226669]; CFAP20 (CORUM) [PMID 12226669]; CIRBP (CORUM) [PMID 12226669]; CPSF6 (CORUM) [PMID 12226669]; CRNKL1 (CORUM) [PMID 11991638, 12226669]; CTNNBL1 (CORUM) [PMID 12226669]; CWC15 (CORUM) [PMID 11991638, 12226669]; CWC27 (CORUM) [PMID 11991638]; DDX17 (CORUM) [PMID 12226669]; DDX23 (CORUM) [PMID 11991638, 12226669]; DDX39B (CORUM) [PMID 12226669]; DDX3X (CORUM) [PMID 12226669]; DDX41 (CORUM) [PMID 11991638, 12226669]; DDX46 (CORUM) [PMID 12226669]; DDX5 (CORUM) [PMID 11991638, 12226669].
CWC22 is in a complex with DHX15 (CORUM) [PMID 12226669]; DHX16 (CORUM) [PMID 12226669]; DHX35 (CORUM) [PMID 11991638]; DHX38 (CORUM) [PMID 11991638, 12226669]; DHX8 (CORUM) [PMID 11991638, 12226669]; DHX9 (CORUM) [PMID 12226669]; DNAJC8 (CORUM) [PMID 12226669]; EFTUD2 (CORUM) [PMID 11991638, 12226669]; EIF4A3 (CORUM) [PMID 11991638, 12226669]; ESS2 (CORUM) [PMID 11991638, 12226669]; FRG1 (CORUM) [PMID 11991638]; GPATCH1 (CORUM) [PMID 11991638]; HNRNPA1 (CORUM) [PMID 11991638]; HNRNPA2B1 (CORUM) [PMID 11991638]; HNRNPA3 (CORUM) [PMID 11991638]; HNRNPC (CORUM) [PMID 11991638]; HNRNPF (CORUM) [PMID 11991638]; HNRNPH1 (CORUM) [PMID 11991638]; HNRNPK (CORUM) [PMID 11991638]; HNRNPM (CORUM) [PMID 11991638]; HNRNPR (CORUM) [PMID 11991638]; HNRNPU (CORUM) [PMID 11991638]; HTATSF1 (CORUM) [PMID 12226669]; IGF2BP3 (CORUM) [PMID 12226669]; IK (CORUM) [PMID 12226669].
CWC22 is in a complex with ISY1 (CORUM) [PMID 11991638, 12226669]; LSM2 (CORUM) [PMID 11991638, 12226669]; LSM3 (CORUM) [PMID 11991638, 12226669]; LSM4 (CORUM) [PMID 12226669]; LSM6 (CORUM) [PMID 12226669]; LSM7 (CORUM) [PMID 12226669]; LUC7L3 (CORUM) [PMID 12226669]; MAGOH (CORUM) [PMID 11991638, 12226669]; MFAP1 (CORUM) [PMID 12226669]; MOV10 (CORUM) [PMID 12226669]; MTREX (CORUM) [PMID 11991638, 12226669]; NCBP1 (CORUM) [PMID 12226669]; NCBP2 (CORUM) [PMID 12226669]; NUDT21 (CORUM) [PMID 12226669]; PABPC1 (CORUM) [PMID 11991638, 12226669]; PAXBP1 (CORUM) [PMID 12226669]; PLRG1 (CORUM) [PMID 11991638, 12226669]; PNN (CORUM) [PMID 11991638]; PPIE (CORUM) [PMID 11991638, 12226669]; PPIH (CORUM) [PMID 12226669]; PPIL1 (CORUM) [PMID 11991638, 12226669]; PPIL2 (CORUM) [PMID 12226669]; PPIL3 (CORUM) [PMID 11991638, 12226669]; PPM1G (CORUM) [PMID 12226669]; PPWD1 (CORUM) [PMID 11991638, 12226669].
CWC22 is in a complex with PRP4K (CORUM) [PMID 11991638, 12226669]; PRPF18 (CORUM) [PMID 12226669]; PRPF19 (CORUM) [PMID 11991638, 12226669]; PRPF3 (CORUM) [PMID 12226669]; PRPF31 (CORUM) [PMID 12226669]; PRPF4 (CORUM) [PMID 12226669]; PRPF40A (CORUM) [PMID 12226669]; PRPF6 (CORUM) [PMID 11991638, 12226669]; PRPF8 (CORUM) [PMID 11991638, 12226669]; PUF60 (CORUM) [PMID 12226669]; RALY (CORUM) [PMID 11991638]; RBM15 (CORUM) [PMID 12226669]; RBM17 (CORUM) [PMID 12226669]; RBM22 (CORUM) [PMID 11991638, 12226669]; RBM25 (CORUM) [PMID 12226669]; RBM39 (CORUM) [PMID 12226669]; RBM8A (CORUM) [PMID 11991638, 12226669]; RBMX (CORUM) [PMID 11991638]; RNPS1 (CORUM) [PMID 12226669]; SART1 (CORUM) [PMID 11991638, 12226669]; SF1 (CORUM) [PMID 12226669]; SF3A1 (CORUM) [PMID 11991638, 12226669]; SF3A2 (CORUM) [PMID 11991638, 12226669]; SF3A3 (CORUM) [PMID 11991638, 12226669]; SF3B1 (CORUM) [PMID 11991638, 12226669].
CWC22 is in a complex with SF3B2 (CORUM) [PMID 11991638, 12226669]; SF3B3 (CORUM) [PMID 11991638, 12226669]; SF3B4 (CORUM) [PMID 12226669]; SF3B6 (CORUM) [PMID 12226669]; SLU7 (CORUM) [PMID 11991638, 12226669]; SMNDC1 (CORUM) [PMID 12226669]; SMU1 (CORUM) [PMID 12226669]; SNRNP200 (CORUM) [PMID 11991638, 12226669]; SNRNP27 (CORUM) [PMID 12226669]; SNRNP40 (CORUM) [PMID 11991638, 12226669]; SNRNP70 (CORUM) [PMID 12226669]; SNRPA (CORUM) [PMID 12226669]; SNRPA1 (CORUM) [PMID 11991638, 12226669]; SNRPB (CORUM) [PMID 11991638, 12226669]; SNRPB2 (CORUM) [PMID 11991638, 12226669]; SNRPC (CORUM) [PMID 12226669]; SNRPD1 (CORUM) [PMID 11991638, 12226669]; SNRPD2 (CORUM) [PMID 11991638, 12226669]; SNRPD3 (CORUM) [PMID 11991638, 12226669]; SNRPE (CORUM) [PMID 11991638, 12226669]; SNRPF (CORUM) [PMID 11991638, 12226669]; SNRPG (CORUM) [PMID 11991638, 12226669]; SNU13 (CORUM) [PMID 12226669]; SNW1 (CORUM) [PMID 11991638, 12226669]; SPEN (CORUM) [PMID 12226669].
CWC22 is in a complex with SRRM1 (CORUM) [PMID 11991638, 12226669]; SRRM2 (CORUM) [PMID 11991638, 12226669]; SRRT (CORUM) [PMID 12226669]; SRSF1 (CORUM) [PMID 11991638, 12226669]; SRSF11 (CORUM) [PMID 12226669]; SRSF2 (CORUM) [PMID 12226669]; SRSF3 (CORUM) [PMID 12226669]; SRSF4 (CORUM) [PMID 12226669]; SRSF5 (CORUM) [PMID 12226669]; SRSF6 (CORUM) [PMID 12226669]; SRSF7 (CORUM) [PMID 12226669]; SRSF9 (CORUM) [PMID 12226669]; SYF2 (CORUM) [PMID 11991638, 12226669]; SYNCRIP (CORUM) [PMID 11991638]; TCERG1 (CORUM) [PMID 12226669]; TFIP11 (CORUM) [PMID 11991638, 12226669]; THOC1 (CORUM) [PMID 12226669]; THOC2 (CORUM) [PMID 12226669]; THOC3 (CORUM) [PMID 12226669]; THOC5 (CORUM) [PMID 12226669]; THOC6 (CORUM) [PMID 12226669]; THOC7 (CORUM) [PMID 12226669]; TRA2B (CORUM) [PMID 12226669]; TRIR (CORUM) [PMID 12226669]; TXNL4A (CORUM) [PMID 12226669].
CWC22 is in a complex with U2AF1 (CORUM) [PMID 11991638, 12226669]; U2AF2 (CORUM) [PMID 12226669]; U2SURP (CORUM) [PMID 12226669]; USP39 (CORUM) [PMID 12226669]; VIRMA (CORUM) [PMID 12226669]; WBP11 (CORUM) [PMID 12226669]; WDR83 (CORUM) [PMID 11991638]; WTAP (CORUM) [PMID 12226669]; XAB2 (CORUM) [PMID 11991638, 12226669]; ZCCHC8 (CORUM) [PMID 11991638]; ZNF207 (CORUM) [PMID 12226669].